# cobalamin binding

Organism: Caenorhabditis elegans
Source: Gene Ontology annotations
Aspect: molecular function
Evidence codes: IBA biological aspect of ancestor; IDA direct assay; IEA electronic annotation

Binding to cobalamin (vitamin B12), a water-soluble vitamin characterized by possession of a corrin nucleus containing a cobalt atom.

Genes annotated directly (3):
- metr-1 (putative methionine synthase): enables, IEA
- mmcm-1 (putative methylmalonyl-CoA mutase, mitochondrial): enables, IEA; IBA
- cblc-1 (MMACHC-like protein): enables, IDA PMID:25256267

Identifier: GO:0031419
Synonyms: vitamin B12 binding
Parent terms: is a vitamin binding; is a tetrapyrrole binding; is a heterocyclic compound binding
